Gene set: LN464
Species: Homo sapiens
Database: Harmonizome dataset Achilles Cell Line Gene Essentiality Profiles
Description: Human glioblastoma cell line. (BRENDA Tissue and Enzyme Source Ontology, BTO_0004451)
Set type: cell line
Association: gene-cell line associations by sensitivity of cell line to gene knockdown
Measurement: relative cell proliferation

Increased fitness (179):
SMPD3, LUZP4, PRICKLE1, MAP2, CERS5, RAD52, TNK2, HLA-DQA1, MXI1, IRS2, HPGDS, PFN1, KCNH8, ABCA6, GABRR3, H2AZ1, BAZ1A, CST2, CXCL2, HSPA2, CCNT2, CASK, HPR, STON1, GPR135,
GDF15, OPN1LW, DYRK1B, RAB3A, MSC, PPP1R14C, CHD2, SARS1, FUT6, MAPK14, CD200R1, RNF213, HEY2, ADGRG6, MGAT2, PLAGL2, OR2T4, JAG2, ALG5, S100A7A, HMGB2, PRKCE, NID1, BCAT1, NEK11,
ATP1A4, RAP2A, ZNF714, FOXD1, GUCY1A2, KIFC1, AKT2, KLK4, HTR1D, NCBP3, CEACAM1, DFFA, PCSK4, IMPA2, COPB2, NR1H4, B4GALT2, PPFIA1, ZNF708, GABRA3, ENAM, TRPC7, RNF7, MMP21, NRF1,
ACTR3B, SLC16A6, RLIM, ARSB, UBL4A, PRR15L, FAM13A, GJB1, EIF2AK1, ZIM2, CARD14, GAK, TBC1D8B, TFG, SHC1, RAB11FIP3, CLCA2, COX7C, PPP1R15B, FOXL1, HIC1, SLC23A1, HSD17B2, VTI1A, SLK,
PPT2-EGFL8, RASGEF1C, PTPN11, TRMT1, ATP6V1E2, GRK4, ZNF680, SLC27A5, CFD, IQGAP2, TIPRL, DLD, TNFAIP8L2-SCNM1, BNC2, CHRD, ZC3H13, RRAGC, KRT6B, SASH3, TSHZ2, SOX9, COX7A1, ITGA7, ZNF521, TNFRSF13C,
AGTR1, HRAS, TMEM33, CDC34, OIT3, EBF1, GTF2IRD1, ANK2, ACSS1, OR8G5, CTCF, RUFY1, CELF3, GMPR, HRH2, RASL10B, PEX5, H2BP1, POLDIP3, MAPK13, VRK3, SIRT7, RFC1, OPN5, SLC34A1,
PTPN7, SLC10A5, FIP1L1, RABIF, TNS1, CYP2A6, H2BC18, ADAMTS10, HAS1, SLITRK5, ZNF610, BRSK2, POT1, NAALAD2, ZFP36L1, DHX29, SLC15A4, RSPH1, SYNCRIP, PPP1R2, H2BC13, CBLL2, DNMT1, HDGFL3, MATN3,
FAHD1, NMNAT3, NPM1, KIF13B

Decreased fitness (190):
EXOSC1, TAS2R20, SLC13A1, ST13, MRGPRF, KLRC3, ARF4, PA2G4, KRT28, EIF4E, TNFRSF19, FH, LOC442028, CDC14C, ASNS, USP37, IRF6, LY75, HOXC10, PLCZ1, PEBP1, RAD17, BRAF, ST13P4, MAPK1,
SIX6, PRPSAP2, TLE1, WDR11, MLEC, SUMO2, BPNT2, LY75-CD302, RASD2, PKD2L2, NUDT7, ADAMTS3, DGKB, PTENP1, PEG3, ITGB1, POLE, ACBD3, MBD2, MTHFD1L, TRIM13, IVD, GALNTL5, BTG2, MMP26,
MAN2B2, KRT13, CDO1, COL11A1, S100A13, PREPL, RGL4, TRPS1, PRSS35, COL5A2, YWHAE, SLC25A27, CACNB4, GPX5, TIGD6, ARHGAP39, MLKL, CKLF-CMTM1, DEGS2, ADAM22, PDE6B, ADPRH, DIDO1, SOX10, PAQR4,
IRX3, AK8, SERHL2, NUP214, TCF20, CDH20, SCN5A, QTRT2, HIBADH, CHERP, OAZ1, NLRP3, ZC3HAV1, KLK1, PPIL4, RPS25, GLYR1, KLF15, MAP2K4, RBM8A, FASN, PMVK, SLIT2, ZNF701, TWF2,
HLA-C, TSC22D4, DR1, PSMD4, CELSR1, GRINA, FGD5, OR51F2, CDH3, ITGA2B, CNNM4, IGF2R, GSDME, LRFN1, COXFA4L2, HOMER2, IL17RB, TBX21, TRPM1, SLC5A3, ANXA4, SLC16A14, PDILT, HERC1, MED19,
BBS1, PPP6C, RBM10, SCN1A, ATF7, PDS5B, ITGA3, BBX, COPS5, GFUS, TXNRD1, ERBB2, GOPC, DPP6, RFC2, PDE6C, IRGC, LRP12, PSMD3, IFNA1, HSD17B11, FCGR2B, CD96, FAS, DNAJC10,
IGFBP6, LPA, CIRSR, CABP1, HCK, CLNS1A, COQ3, PYCR2, ATF4, PARP10, IREB2, TFAP2A, ZRANB2, LOC441528, SPINK2, MDC1, DNAH5, GPR174, OR4D11, SEMA3D, VPS13D, RARS1, CST4, ELF5, OR7E5P,
DNTT, GPS1, CD302, IFNK, ZNF600, ATG4C, NAPSA, TAS2R14, SPINK6, IFNA13, DSG4, POM121C, IDE, SRGAP2, RPTOR
